AJUBA (Homo sapiens): relations recorded in curated interaction databases

AJUBA interacts with ACTA1 (HPRD) [PMID 12417594]; ACVR1 (BIND) [PMID 15761153]; ANK3 (BioGRID) [PMID 33961781]; AURKA (BioGRID) [PMID 13678582]; AURKAIP1 (HPRD) [PMID 13678582]; AURKB (BioGRID) [PMID 18710370]; BCAR1 (HPRD) [PMID 15728191]; BRCA1 (BioGRID) [PMID 34591612]; BUB1B (BioGRID) [PMID 18710370]; CATSPER1 (IntAct/BioGRID) [PMID 32296183]; CREB5 (IntAct/BioGRID) [PMID 32296183]; CRTAP (BioGRID) [PMID 33961781]; CTNNA1 (HPRD) [PMID 12417594]; CTU2 (BioGRID) [PMID 33961781]; DHX16 (BioGRID) [PMID 33961781]; DMAP1 (BioGRID) [PMID 33961781]; DTNB (BioGRID) [PMID 33961781]; EGLN2 (BioGRID) [PMID 22286099]; EGLN3 (BioGRID) [PMID 22286099]; ELF2 (BioGRID) [PMID 33961781]; ENAH (BioGRID) [PMID 33961781]; FARS2 (IntAct/BioGRID) [PMID 32296183]; FBXO10 (BioGRID) [PMID 33961781]; FHL1 (BioGRID) [PMID 33961781]; GAN (BioGRID) [PMID 33961781].
AJUBA interacts with GFI1B (IntAct/BioGRID/HPRD) [PMID 16713569]; GRB2 (HPRD) [PMID 10330178]; HNF4A (BIND) [PMID 14988562]; IQCN (IntAct/BioGRID) [PMID 28514442, 33961781]; KEAP1 (IntAct) [PMID 34591642]; LATS1 (BioGRID) [PMID 20303269, 33961781]; LATS2 (IntAct/BioGRID/HPRD) [PMID 16413547, 20303269, 33961781]; LCK (BioGRID) [PMID 15870274]; LGALS14 (IntAct/BioGRID) [PMID 32296183]; LIMD1 (BioGRID) [PMID 33961781]; LONRF2 (BioGRID) [PMID 33961781]; LPP (BioGRID) [PMID 33961781]; MAP7 (BioGRID) [PMID 33961781]; MEX3D (BioGRID) [PMID 33961781]; MGME1 (BioGRID) [PMID 33961781]; MOB1B (BioGRID) [PMID 33961781]; NPM1 (BioGRID) [PMID 20133701]; P3H1 (BioGRID) [PMID 33961781]; PDLIM7 (BioGRID) [PMID 33961781]; PIN1 (IntAct/BioGRID) [PMID 32296183]; PML (BioGRID) [PMID 20133701]; PPP2R3A (BioGRID) [PMID 33961781]; PRKCZ (BioGRID) [PMID 15870274]; PRMT5 (BioGRID) [PMID 18347060]; PTBP1 (BioGRID) [PMID 33961781].
AJUBA interacts with PTPN21 (IntAct/BioGRID) [PMID 27880917, 33961781]; RARA (BioGRID) [PMID 20133701]; RARG (BioGRID) [PMID 20133701]; RNF146 (BioGRID) [PMID 27521426]; RNF187 (BioGRID) [PMID 33961781]; RNF31 (BioGRID) [PMID 33961781]; RPA1 (BioGRID) [PMID 29934626]; RPA2 (BioGRID) [PMID 29934626]; RPA3 (BioGRID) [PMID 29934626]; RXRG (BioGRID) [PMID 20133701]; SAV1 (BioGRID) [PMID 20303269]; SFN (BIND/IntAct/BioGRID) [PMID 15778465]; SLC1A2 (BioGRID/HPRD) [PMID 11860269]; SLX4IP (BioGRID) [PMID 31495888, 33961781]; SNAI1 (IntAct/BioGRID) [PMID 18347060, 25314079]; SNTB2 (BioGRID) [PMID 33961781]; SQSTM1 (BioGRID) [PMID 15870274, 34735553]; STK11 (IntAct/BioGRID) [PMID 34591612]; TEKT3 (IntAct/BioGRID) [PMID 32296183]; TFAP4 (IntAct/BioGRID) [PMID 32296183]; TRAF6 (BioGRID) [PMID 15870274]; TRIM33 (BioGRID) [PMID 36261009]; TRIM67 (BioGRID) [PMID 36215168]; TRIP6 (IntAct/BioGRID) [PMID 26186194, 28514442, 33961781]; TSG101 (IntAct/BioGRID) [PMID 32296183, 37219487].
AJUBA interacts with UBR3 (BioGRID) [PMID 33961781]; URM1 (BioGRID) [PMID 33961781]; VHL (BioGRID) [PMID 22286099]; WEE2-AS1 (BioGRID) [PMID 36168628]; XPO1 (BioGRID) [PMID 26673895]; YAP1 (BioGRID) [PMID 25796446]; YTHDC1 (BioGRID) [PMID 34048709]; YWHAZ (BioGRID) [PMID 15778465]; ZNF512B (IntAct/BioGRID) [PMID 32296183]; ZNF541 (IntAct/BioGRID) [PMID 32296183]; ZNF576 (IntAct/BioGRID) [PMID 28514442, 33961781]; ZNF598 (BioGRID) [PMID 33961781]; ZRANB1 (BioGRID) [PMID 35944360]; ZYX (BioGRID) [PMID 33961781].
AJUBA is in a complex with GFI1 (CORUM) [PMID 18805794]; HDAC1 (CORUM) [PMID 18805794]; HDAC2 (CORUM) [PMID 18805794]; HDAC3 (CORUM) [PMID 18805794]; PRMT5 (CORUM) [PMID 18347060]; SNAI1 (CORUM) [PMID 18347060].